Organism: Homo sapiens
Source: Enrichr library Rummagene signatures
Set type: gene sets mined from supplementary tables of open-access papers
Resource: https://rummagene.com/

Labelled up (533):
ABCC1, ABCC2, ABCD3, ACACA, ACACB, ACOX3, ACSL3, ACSL4, ACSL5, ADAR, AFDN, AGPS, AIFM2, AKAP13, ALDH18A1, ALG6, ALOX5, ANGPTL4, AP3B2, APBB1IP, APMAP, APOBEC3B, APOBEC3D, APOBEC3F, APOBEC3G,
APOBEC3H, ARCN1, ARF1, ARHGAP15, ARHGAP35, ARPC1B, ARPC4, ATP1A1, ATP1A3, ATP1B1, ATP2A2, ATP2A3, ATP6AP2, ATXN2, B4GALT1, BCL2L13, BIRC8, BNIP3, BRAP, BRIX1, BSG, BTK, C3, CACYBP, CAD,
CALR, CAMP, CAND1, CANT1, CARD11, CASP3, CASP4, CASP5, CASP6, CASP7, CASP8, CAST, CBFB, CBLB, CCDC6, CCNT1, CD2AP, CD44, CD48, CD63, CD74, CDK9, CEBPB, CEBPZ, CEP170,
CERS2, CERS5, CHEK2, CISD1, CLASP1, CLEC16A, CLPTM1L, CNN2, CNOT1, CNOT12, COMT, CPOX, CRACR2A, CSPP1, CUL2, CYBA, CYBB, CYLD, DBNL, DDOST, DDX20, DDX3X, DERL1, DHCR24, DHFR,
DHFR2, DHX58, DIAPH1, DNAJB11, DNAJC3, DNAJC7, DNM1L, DOCK2, DOCK5, DPP9, DSG2, DSP, DTX3L, DYNC1LI2, EEA1, EEF1D, EEF1G, EEF2, EFCAB7, EI24, EIF2B1, EIF3A, EIF3B, EIF3C, EIF3CL,
EIF3E, EIF3F, EIF3H, EIF3I, EIF4A1, EIF4B, EIF4G1, EIF5B, EPB41, EPB41L3, ERRFI1, ETF1, ETV6, FABP6, FAM20C, FASN, FCER1G, FCGR1A, FCGR1BP, FCGR2A, FCGR3A, FCGR3B, FKBP4, FLAD1, FMN1,
FMNL2, FOSL2, FYB1, FZD6, G6PD, GAL3ST1, GALNT2, GAPDH, GBA1, GCA, GCC2, GDF15, GFPT1, GNB1L, GNPAT, GPRC5C, GRAP2, GRB2, GSPT2, HARS1, HAVCR1, HCK, HK1, HK2, HK3,
HLA-DMA, HLA-DMB, HLA-DQA1, HLA-DQA2, HMGCS1, HNRNPA1, HNRNPA1L2, HNRNPA1L3, HNRNPAB, HNRNPD, HNRNPK, HNRNPM, HS2ST1, HSD17B4, HSP90AB1, HSP90AB3P, HSP90B1, HSP90B2P, HSPA4, HSPA5, HSPA8, IARS1, ICAM1, IDE, IFI35,
IFIH1, IGF2BP1, IGFBP1, IL10RB, IL18, IL4I1, IMPDH1, IRAK1, IRS2, IRX5, ITGA3, ITGAL, ITGAM, ITGAV, ITGAX, ITGB2, ITGB4, ITGB7, ITPR3, KCNAB1, KCNAB2, KIDINS220, KIF3A, KIF5B, KIFAP3,
KMO, KMT2B, KRT8, KYNU, LCP2, LGALS9, LGALS9B, LGALS9C, LIG1, LILRA1, LILRA2, LILRA3, LILRA4, LILRA6, LILRB1, LILRB2, LILRB5, LIMK1, LIMK2, LPCAT3, LPGAT1, LRPAP1, LRRC25, LTBR, LY6E,
LYN, MACROH2A1, MAD2L1, MADD, MAGED1, MAP3K20, MAP4, MAPK6, MAPKAPK2, MARK2, MCM2, MCM5, MCM6, MET, MGST1, MMP14, MNAT1, MNDA, MPO, MSR1, MTDH, MYBBP1A, MYO9B, MYOF, NAA15,
NAA50, NADK, NAIP, NAMPT, NAP1L1, NAT10, NCF1, NCF1B, NCF1C, NCF2, NCF4, NCKAP1L, NCOR2, NDUFAF6, NEFL, NGEF, NME1, NME1-NME2, NME2, NME2P1, NMI, NNMT, NOP2, NPC1, NRIP1,
NT5C3A, NUCLEOLIN, NUDC, NUP153, OAS2, OSMR, P4HA2, PABPC1, PABPC3, PAK2, PAK4, PAPSS2, PARD3, PARN, PARP1, PARP4, PARVG, PDE10A, PDIA3, PDIA6, PGAM1, PGAM4, PGAM5, PGRMC2, PI4K2A,
PLA2G12B, PLAU, PLCB2, PLCH1, PLEC, PLEK, PLOD1, PLOD2, PLSCR1, POLD1, POLR3A, POLRMT, PON2, POR, PPIB, PPP1CA, PPP1CB, PPP1R18, PRDX4, PREX1, PRKCB, PRKDC, PRPF40A, PSMA1, PSMD1,
PSME3, PSTPIP1, PTGES, PTGES3, PTPN1, PTPN2, PTPN6, PTPN7, PTPRC, PTRH2, PUS1, PYCARD, PYCR1, PYCR2, PYHIN1, RAB10, RAB2A, RAB7A, RAB8A, RAB8B, RAB9A, RAC2, RACK1, RAP1B, RAP1BL,
RARS1, RBCK1, RBM17, REPS2, RGS14, RHEB, RHOC, RHOG, RICTOR, RIF1, RIPK2, RNF14, RPL10A, RPL13, RPL13A, RPL15, RPL17, RPL18, RPL18A, RPL21, RPL24, RPL26, RPL26L1, RPL27, RPL3,
RPL4, RPL5, RPL7, RPL9, RPLP0, RPLP0P6, RPLP2, RPN1, RPN2, RPS10, RPS13, RPS15A, RPS16, RPS18, RPS2, RPS25, RPS26, RPS26P11, RPS27, RPS3, RPS3A, RPS4X, RPS5, RPS6, RPS7,
RPS8, RPS9, RPSA, RPSA2, RRAD, RRBP1, RSL1D1, RTKN, RUNX1, S100A9, SAMSN1, SCARB2, SCRIB, SEC23B, SEC24A, SEC24D, SELENOK, SELENOS, SERPINE1, SETDB1, SFN, SFPQ, SGPL1, SKAP1, SKP1,
SLC12A9, SLC16A3, SLC1A5, SLC30A5, SLC30A6, SLC34A2, SLC39A11, SLC6A6, SLC7A5, SLC7A7, SMARCA4, SMC2, SNAP23, SOAT1, SPATA2, SPICE1, SPP1, SPTY2D1, SQSTM1, SRC, SRP54, SRPK1, SSH1, ST3GAL1, STAT1,
STAT2, STAT3, STAT4, STC1, STEAP3, STK4, STRAP, STX16, STX4, STXBP2, SUGP2, SULT1A1, SULT1A2, SULT1A3, SULT1A4, TAF7, TAOK3, TAP1, TBK1, TBXAS1, TCIRG1, TCTN3, TELO2, TFB2M, TFRC,
TIMELESS, TLR2, TMED10, TMPO, TOMM40, TOP2A, TP53BP1, TRAFD1, TRAM1, TRIM25, TSPO, TXNRD1, TYK2, TYROBP, U2AF1, UFC1, UFD1, UGDH, ULK1, UPP1, VAPB, VAV1, VDAC2, VIM, VMP1,
WNK1, XIAP, XPO5, XRCC6, XRN2, ZBTB7B, ZMPSTE24, ZNF318

Set: PMC7981264-NIHMS1666748-supplement-1666748 Supp Data11.xlsx-Terms With Genes Up Grade Renal-Symbol
Study: PMC7981264
